# ZNF729 (zinc finger protein 729)

Organism: Homo sapiens
Source: ChEA3 tissue library, muscle
Content: genes co-expressed with the factor in samples of this tissue

Co-expressed genes (300):
RP11-185N2.1, IMMTP1, ZP2, RP11-464I4.1, RPL7P53, RP11-754I20.3, SDHDP1, RPL7AP57, NBPF13P, RP11-293F5.8, NDUFB10P1, RPL7AP25, PSMC1P7, CYCSP55, CYCSP1, HNRNPDLP2, GAPDHP41, ACTBP12, ACTG1P16, TPM3P2, GAPDHP28, HNRNPA1P60, CHCHD2P2, RP11-309P22.1, RP11-54C4.2,
ATP5F1AP1, HNRNPA1P34, RP11-640N20.6, EIF1P3, TPM3P4, RPL7AP14, RPL7P18, RP11-452J6.2, AC007016.3, HNRNPA1P41, RPSAP32, ATP5F1CP1, HMGB1P20, RP11-37J13.1, EIF4A2P2, SERBP1P1, RP1-101G11.2, RPL23AP30, NPM1P5, RP3-469D22.1, ACTG1P19, RPL6P12, GAPDHP32, FTH1P1, ACTBP14,
CYCSP34, HNRNPA1P67, RPL23AP86, GAPDHP23, CH17-184J24.1, ACTG1P18, FAUP1, ST13P3, AC004158.1, GTF2IP14, RPS6P22, GAPDHP14, RP11-295H24.3, RP11-369K16.1, NPM1P34, RP11-557J10.3, CTD-2194F4.2, ST13P10, SSX5, ACTG1P24, CCT4P1, RP11-685B14.1, ST13P6, RPL23AP61, TPM3P8,
PRDX1P1, RP11-182I10.1, RPSAP15, RP11-355O1.7, GAPDHP15, RPSAP49, FGF22, FANCD2OS, AC068491.3, RPL7P59, RPL23AP11, RP11-539G18.1, RPL9P25, CELA2A, HMGB1P35, RP13-824C8.2, GAPDHP67, RPS5P3, TPT1P6, NPIPA2, RPS7P15, RPL9P32, RP11-55K22.2, MTCO3P21, RPL7P25,
RP11-382J24.2, RPL5P11, GAPDHP38, COX6CP16, ACTG1P3, RP11-864G5.1, MYH16, XRCC6P2, SMIM22, CTD-2651B20.5, RP11-488L18.1, CTD-2290C23.1, RP11-423E7.1, AC009022.1, FAM74A4, CTD-2521M24.13, FTH1P3, VDAC1P7, KARS1P1, PAEP, RP11-616K22.1, RP11-208P4.1, IGHVII-28-2, LDHAP5, RP11-144L1.8,
EEF1B2P6, BTF3P9, RP5-961K14.2, RP11-266I3.1, EEF1GP4, POTEE, PRR23C, RPL7P13, LRRC37A5P, HNRNPA1P7, ZNF90P1, NPM1P50, CRTAM, SYCE2, EIF3EP2, AL360294.1, RPL5P17, EEF1A1P42, VDAC1P6, RP4-597J3.1, RP11-382D8.5, UGT2B4, RPS4XP17, FUT6, RPL4P2,
RP3-417G15.1, RP11-209A2.1, RP11-262D11.2, RP11-804M7.1, RP11-310N16.1, SLC52A3, HSPE1P10, MATK, RPL7AP6, MDS2, RPL13P6, HAVCR1, NLRP8, AC003080.4, RPSAP18, RPL7P38, RP11-345J13.1, RPSAP69, GAPDHP62, HSPA8P5, RPL29P25, AC007969.5, HSPA8P9, PSMC1P2, RP1-217P22.2,
GAPDHP2, PRAMEF19, HNRNPA1P70, TPT1P9, PABPC1P11, RP11-435F13.2, MPRIPP1, C2orf80, RPS7P7, TPI1P2, CYCSP45, ADGRE4P, AC012454.4, RPS7P4, KLK11, EPHX4, RP11-364B6.2, LA16C-3G11.7, RP11-175P19.2, RP11-254B13.4, AC021016.7, GAPDHP69, ODAD2, PCBP2P1, RP11-378G13.2,
FTH1P4, OTUD6A, FAM182B, MIOX, HSP90AA2P, GAPDHP46, RPS14P8, PLA2G2D, KCNC2, RP1-145M24.1, FTH1P12, EEF1GP5, RPS11P5, RPL7P7, AARD, RP11-345P4.6, NDUFA9P1, C2CD4A, UBBP2, RPL6P29, RP11-294O2.1, RPL9P31, RPL7AP30, RPL6P25, FNBP1P1,
NMUR1, RPL5P29, ALDOAP2, CHRNB4, PMCHL1, ECT2L, LDHC, RP11-144C15.2, BSND, CCDC27, TTLL10, NPM1P29, RP11-275F13.3, RPSAP44, FTH1P23, HSPA8P1, CAP2P1, RPL10P1, RPL23AP64, RPL10L, PEAK3, MKRN9P, AC000089.3, RP11-401L13.4, NBPF7P,
DNASE1L3, RP11-343H5.4, RPL13AP23, RPL4P6, EIF4A2P3, RPL23AP34, RPL7P50, RPL5P24, GAPDHP73, ZNF724, SERBP1P5, RPS6P20, SUCLA2P1, RP4-765C7.2, CIBAR1P2, CEACAM8, AC009967.3, OBSCN-AS1, RP11-2I17.1, ZDHHC8BP, RPL9P18, PIP5KL1, RPS7P11, GAPDHP61, RP11-1348G14.1,
RP11-791G16.2, RPL7AP60, WASHC2EP, CTC-484M2.1, DNAJC5B, AGXT, RP4-814D15.2, CH17-12M21.1, SVOP, GBP6, SLC6A11, RPL23AP18, PCDHA9, CASP16P, RP11-166B2.1, RP11-270M14.1, PRDX3P1, NPIPB15, FTH1P15, RP11-278C7.1, AICDA, GOT2P2, EPHA1, HSPA8P8, MYL6P2
